Melanoma UACC-62 BTO:0004152 UACC62 NCI60
Homo sapiens, Enrichr library ProteomicsDB 2020

Set type: proteins with high abundance in a cell line or tissue by mass spectrometry
Resource: https://www.proteomicsdb.org/

Genes (268):
ABI2 ADAMTS1 ADAT1 AFAP1L2 AHCY AHDC1 AHR AKT3 AMOT AMOTL1 ANKRD54 ANKS1A ANXA5 AP3M2 APBB1 ARHGAP31 ARHGAP39 ARHGAP5 ARHGEF11 ARHGEF40 ARMC9 ASB9 ATN1 ATOX1 ATP6V1A
ATP6V1B2 ATP6V1C1 ATP6V1E1 BARD1 BCL9 BCOR BOLA2B BZW2 C5orf22 CAMSAP2 CASZ1 CBFA2T2 CBLB CBR1 CBX6 CDK17 CDKN1A CHML CLIC4 COPZ2 CPEB4 CRADD CRIP2 CRIPT CSPP1
CTHRC1 CYTH3 DBI DCAF6 DCUN1D5 DDX1 DEPTOR DHX9 DOCK4 DSTYK DYNC1H1 DYNC2LI1 DYNLT3 E2F3 ECM1 EEA1 EHBP1 EIF2AK4 EIF4EBP1 EIF4H ENAH EPC1 EPN1 EPS8 ERCC1
EVI5 FAAP100 FABP5 FABP7 FAHD2A FAM168A FARP2 FARSB FBLL1 FBXL8 FBXO11 FCER1G FKBP7 FMN1 FMNL2 FPGT FRMD4A FRMD6 GAS7 GDF15 GNPDA1 GPNMB GPSM1 GRB10 GSN
GSTM4 GTF2IRD1 HCFC2 HEATR5A HEXIM2 HPS5 HS1BP3 HSPA12A HSPA2 HSPA4 HTRA1 IFT20 IGF2BP2 INPP5F INTS15 ITGB8 KANK1 KBTBD2 KCTD15 KDM6A KIAA0930 KIF13A KIF3C LAMA1 LAMA4
LAMB1 LAMC1 LARP6 LBH LDHA LDHB LGALS3 LMTK2 LPIN1 LZTS1 MAGEA1 MAGEA4 MAGED1 MANSC1 MAP2K2 MAP3K2 MAPK8IP3 MAPRE3 MDH1 MED25 MED31 METAP2 METTL1 METTL9 MMACHC
MPLKIP MSRB3 MYH10 MYO10 MYO5A NAE1 NAP1L5 NBR1 NCOA2 NCOA6 NDEL1 NF1 NHSL1 OSBPL10 PARK7 PCGF5 PGM1 PHF12 PHF21A PHLDA1 PHLDA3 PHLDB1 PIR PITPNC1 PJA2
PLXNA2 PMM1 POLI POLR1H PPFIBP1 PPP1R11 PRDX6 PREP PRKD1 PRSS3 PSMC5 QDPR R3HCC1L R3HDM4 RAD51 RAI1 RBMS1 RCN2 REST RILPL1 RIN1 RNF14 RNH1 RPL12 RPL18
RPL32 RPL4 RPL5 RPS4X RTTN RUVBL1 RUVBL2 S100A1 S100B SAMD4A SARM1 SASH1 SCAND1 SDCBP SEC14L2 SENP6 SERGEF SERPINA3 SERPINE2 SIK2 SIRAL2 SIX5 SNX14 SNX18 SOD3
SOX10 SPA17 SPHK2 SREBF2 SRSF8 STXBP1 STXBP6 SYNM TBX3 TCEAL1 TCP1 TDRD7 THTPA TIGAR TIMP3 TNC TNRC18 TNRC6C TRERF1 TRIM2 TRIM27 TRIM3 TRIM44 TRIM47 TRIP11
TTC21B TYW5 UBA2 ULK3 UPP1 VARS1 VAT1 VIM WDR20 WDR45 WDR81 WIPI1 XYLB YWHAE ZBTB2 ZER1 ZFYVE1 ZYG11B
